Organism: Homo sapiens
Source: Harmonizome dataset NURSA Protein-Protein Interactions
Set type: interacting protein
Association: protein-protein associations by co-occurrence of proteins in complexes recovered using IP-MS
Measurement: protein complex by immuno-precipitation followed by mass spectrometry

Genes (1):
CNOT10

Set: RQCD1
RCD1 required for cell differentiation1 homolog (S. pombe). This gene encodes a member of the highly conserved RCD1 protein family. The encoded protein is a transcriptional cofactor and a core protein of the CCR4-NOT complex. It may be involved in signal transduction as well as retinoic acid-regulated cell differentiation and development. Alternatively spliced transcript variants have been described for this gene. [provided by RefSeq, Oct 2012] (NCBI Entrez Gene Database, 9125)
Link: http://www.ncbi.nlm.nih.gov/gene/9125
